Organism: Homo sapiens
Source: Gene Ontology annotations
Aspect: biological process
Evidence codes: IDA direct assay; IMP mutant phenotype; ISS sequence or structural similarity

Genes annotated directly (4):
- CAV1 (caveolin 1): involved in, ISS (occurs in basolateral plasma membrane)
- FLOT2 (flotillin 2): involved in, IMP (has input FLOT1; has input SELPLG) PMID:21696602
- MYADM (myeloid associated differentiation marker): involved in, IMP (has input RAC1) PMID:21325632
- NEGR1 (neuronal growth regulator 1): acts upstream of or within, IDA PMID:27940359

Further genes annotated to more specific terms (1):
ATP1B1

GO term: protein localization to plasma membrane raft
A process in which a protein is transported to, or maintained in, a location within a plasma membrane raft.
Identifier: GO:0044860
Parent terms: is a protein localization to membrane raft; is a protein localization to cell periphery
Child terms with annotated genes: protein transport into plasma membrane raft (1)
